# ESX1 (ESX homeobox 1)

Organism: Homo sapiens
Source: ChEA3 tissue library, osteoblast
Content: genes co-expressed with the factor in samples of this tissue

Co-expressed genes (300):
LCN9, GYG1P2, AC133551.1, AC136616.1, RPL23AP73, TP53TG3F, CH507-254M2.5, SLC6A10P, OR7E1P, FTLP17, SLC30A8, IMMP1LP3, TP53TG3B, RNASEH1P2, PPP1R3A, RNASEH1P1, BMS1P8, FBP2, PKP2, EDN2, RP11-740C1.2, CCL3P1, LHX8, SUCNR1, OR13D3P,
CACNA1B, SHC2, CTD-2015B23.2, DOC2GP, TRIML2, H2BC27P, ZFP57, MMP23B, TP53TG3, OC90, VN2R10P, RP11-588L15.1, SLC18A3, HMGB1P4, DDX11L16, CBY2, LRIT2, DCHS2, RP1-139D8.6, RP11-63E16.1, C1orf87, CA15P1, PCDHA7, BMS1P13, PCDHA11,
SPARCL1, AL031664.1, RP11-14I2.2, KLHL30, SH2D3C, TMEM63C, GLP2R, SYT8, ZFP42, FP325317.1, DDX11L5, FCGBP, HMGN1P37, AC072052.7, TP53TG3C, MRPL57P8, CALCR, TM6SF1, RP11-445P17.6, DYSF, CHAT, TBX1, PGBD4P8, PCDHAC1, BRSK2,
ATP2B3, ABCB1, SPINK5, HAUS1P1, C2CD4C, RP11-640M9.4, CTAGE10P, MIOX, S100A7, COL18A1, HNRNPKP3, MFRP, YRDCP1, RP11-17M15.2, RP5-1158E12.2, CLSTN2, TRIML1, BFSP1, ADGRG4, RP11-24C14.1, AC007237.2, AP000343.1, RP11-114H24.4, HES4, RP11-452K12.6,
KCNK3, GPR63, COL4A6, RP11-644F5.12, AC255361.1, CTC-505O3.1, RP11-72I8.2, RP11-259P6.3, COL4A5, BMS1P10, B4GALNT4, ITIH3, PKIB, CTD-2544L4.1, RP11-1166P10.7, OBSCN-AS1, TMEM151A, ANXA3, RP11-851M3.1, ZNF467, TGFBR3L, PNCK, HTR2B, CSPG4P13, RAP1BP3,
FO538757.2, SFTPC, LCN12, CSPG4, TACSTD2, F2R, DNM1P34, PNMT, MOV10L1, RP11-147B8.1, SLC17A1, SETP3, WNT6, CADM2, IL31RA, RPL9P18, RP11-94D20.1, ADA2, STYXL2, AL450992.6, STK10, TOP1P1, DUSP22, RPL31P50, GNA14,
C11orf71, MMRN1, DDX11L9, DMD, SPEM2, ACHE, RP3-497J21.1, RP11-861L17.2, PRSS44P, PCDHB2, CROCCP1, APOOP5, KCNH8, RP11-420H19.3, MTATP6P27, PPP1R12BP1, AMN, RP11-578F21.10, CLDN6, AC104073.1, KCNA5, MTCO3P43, MPP7, PGGHG, ANKRD20A9P,
GOLGA8K, SOWAHB, PCDHA10, F2RL2, AP000304.12, RPL24P8, SLC25A5P5, EPHX3, TRIM67, NKD1, ISYNA1, RP11-11C20.1, MAMDC2, PRKCE, CALY, RGPD2, RASSF4, CTD-2620I22.2, PVALEF, LGI3, CLUHP4, C5orf67, FAM204BP, FBXO2, GOLGA8S,
YPEL2, CTA-242H14.1, KLHL38, SYT16, AC022153.1, FMR1NB, CNN2P7, RP11-691N7.6, PCDHA8, PHGR1, ST7, HACD2, IGFBP7, XXBAC-BPGBPG34I8.1, RP11-89K11.1, NUPR2, FBN2, RP11-326C3.4, KRTAP5-1, DDX11L1, PAPPA, GIPC3, DNM1P31, IGSF1, TMC6,
STAG3L1, LRRC24, ZNF702P, PDGFB, TMIE, RP11-23F23.3, MIR1915HG, AP000350.10, SPSB1, TFEB, GCNT2, BNIP3P4, NACAP8, METTL15P3, LRTM2, GLULP4, PLXDC1, AFAP1L2, AC009133.22, PRSS16, RP11-64B16.2, CLDN1, GP1BB, RASGRP2, RP11-83M16.1,
HNRNPA1P47, KRT8, EFCAB9, TGFB2, RPL9P25, NUTM2F, ALOX5AP, MYADML2, SLC25A6P2, AMY1B, OGDHL, CICP2, SYNM, RGPD1, NPIPA3, RP11-288C17.1, YPEL5P2, PCDHA12, RP11-460E7.8, FDPSP2, BNIP3P3, GOLGA6L17P, RAB11FIP1, RP11-460N11.2, HOPX,
ATRNL1, PGGT1BP1, IGDCC4, CELSR3, RP11-419L20.2, QPRT, AC098828.3, REEP6, CTD-2313J17.3, C19orf18, RP4-800M22.2, DHRS12, RP11-114H24.2, RP13-395E19.2, RP11-578F21.3, ARPC3P2, GARIN5A, ST13P19, CLIC4P2, MADCAM1, TLL1, EFNA2, TEX46, KRT81, RPL12P24
